# positive regulation of SREBP signaling pathway (GO:2000640)

Organism: Mus musculus
Source: miEAA, GO Annotations indirect mature

microRNAs (7):
mmu-miR-329-3p, mmu-miR-362-3p, mmu-miR-466f-3p, mmu-miR-466i-3p, mmu-miR-466q, mmu-miR-467f, mmu-miR-669f-3p
